Cell type: Microglial cell, Embryo
Species: Mus musculus
Database: CellMarker 2.0
Cell Ontology: CL:0000129
Papers: High-Spatial-Resolution Multi-Omics Sequencing via Deterministic Barcoding in Tissue. Cell 2020 (PMID 33188776)
Tissue: Embryo
Condition: normal

Marker genes (1):
- P2ry12 (purinergic receptor P2Y, G-protein coupled 12): experiment (PMID 33188776)
